Transcription factor: ZNF541 (zinc finger protein 541)
Species: Homo sapiens
Database: ChEA3 tissue library, prostate
Content: genes co-expressed with the factor in samples of this tissue

Co-expressed genes (300):
TCP11, KNOP1P3, KCNS1, LIPF, SLC8A2, IGLV11-55, CRABP1, MEIOB, NRIP3, C1QTNF3, GBX1, OTOGL, PCP2, TDRD10, PTPRQ, GPR88, ZMAT4, MEI1, WNT11, ADTRP, TLX1, SMC1B, GSTA2, RAX, RP11-364M6.1,
SOWAHA, SOX30, HSD17B3, MAP7D2, RDH10, GATA5, AGT, LACTBL1, TBX22, DPEP1, ISYNA1, FATE1, DEFB119, PRM2, DEFB123, PRM1, MAGEB1, NR5A1, CST9L, OOSP2, H2BC1, SSTR3, SYCN, TRPC5OS, PRND,
H2AC1, NXF3, TKTL1, SERPINA5, AC000041.10, GATA4, RTL9, SEC14L2, TMEM229A, GAB4, PHF24, DCAF8L2, BOD1L2, EPPIN-WFDC6, MMD2, OCA2, RP11-452N17.1, FAM236A, APOA1, TKTL2, CLEC12B, DDX4, DMRT1, DUSP5P2, HDGFL1,
AKAP4, DHH, ZFR2, SUSD3, SNX33P1, COMP, ACTL7B, SPATA8, SMCP, KIAA1210, TDRD5, DCAF12L1, DCAF12L2, CCDC74A, LAMC3, WASF5P, H3P6, DPEP3, RNASE1, ATP5MGP6, H3-4, UNCX, AC007967.4, HSF5, RP11-630H24.4,
H2BC2P, OCRL, SUPT20HL2, INHA, RNF17, H4C6, TCEAL6, SOX3, CORO6, VSIG1, ACE2, WFDC6, TUBA3C, IRGC, RP11-1081M5.3, LLNLF-136C3.1, ACTL9, ZNRF4, SEPTIN8, TNP1, HEBP1, RGS11, C1QTNF9B, PAK6, TCF15,
SOHLH1, PCNPP2, IGHV1OR16-1, NUDT10, HGD, SLC36A1, CETN1, NEURL1, REEP1, RPP25, CHODL, RP11-20I20.1, NUP210P2, RP11-60E8.4, MAP1LC3A, MBNL3, ILDR2, CIMAP1D, SCUBE2, MAPK15, ACTRT2, C16orf82, WIPF3, CHST3, UPK3BL1,
SLC52A3, PRPS2, PRR23A, CCER2, KCNH2, CAND2, MYO7A, ARHGDIG, H1-6, ANKRD63, SPINK5, C18orf63, ALDH1A1, ENG, RPL18, DCAF4L2, PASD1, RGL3, FBLN2, TBC1D3, RP11-603B24.1, NRXN3, KLK15, MAGEB2, OPRK1,
TMX4, SMAP1, YBX2, PLXNC1, CRISPLD1, ARHGAP4, ACRBP, BEX4, ZNF863P, IFTAP, REPS1, CST3, CT47A1, TAF7L, KRTCAP2, GPAT2, NDRG4, RP1-96H9.5, RAD50, EDARADD, UTF1, WT1, RP11-730G20.2, PTGDS, GLUD2,
BANK1, ILDR1, SYK, TCEAL5, RP11-561N12.6, MRPL15P1, CCKAR, TCAM1P, FAM110B, HEY2, ERBB4, SLC44A2, CCDC42, FAM3B, OR3A2, RPLP1, TTLL2, MAGEB16, TPSAB1, SERPINF1, ATG9B, NAXD, KEL, RPLP2, CHPF,
LRRC75B, AMH, TMEM80, KLK1, SULT4A1, ZCWPW1, IGFBP2, GPR37, ANKRD7, LUZP4, CSDC2, JCHAINP1, MRO, ZMYND8, KLHDC9, FABP5, RP11-93K22.7, RP4-680D5.4, OR3A1, LBH, DPP7, ZPBP, G6PC3, CDH23, SPOCK2,
ASNSP6, SRPK3, RP1-177A13.1, RPL23AP42, CPT1B, IRX3, SYCP2, LRATD1, MAGEB3, RP11-420K14.9, AC012314.1, AC012314.2, AC012314.3, AC012314.4, AC012314.5, AC012314.6, FBXO21, GSC2, FAM156B, STRN4, ACTL7A, CUTA, ESPN, CTD-3187F8.6, MDK,
KRABD1, PWWP3B, OR1R1, RPL37, SMIM11P1, CD276, CRIP2, RAMP2, SLC25A1P3, ATP5MC2, ABHD14B, REG3G, ZNF536, FAM133A, RP3-422G23.4, RPL3P4, PTP4A3, MAOB, TRBJ1-3, SPESP1, EIF3C, CT47A6, SLC16A8, SHROOM1, UCKL1
